# positive regulation of mitotic DNA damage checkpoint

Organism: Sus scrofa
Source: Gene Ontology annotations
Aspect: biological process
Evidence codes: IEA electronic annotation

Any process that activates or increases the frequency, rate or extent of mitotic DNA damage checkpoint.

Genes annotated directly (1):
- MAP3K20 (mitogen-activated protein kinase kinase kinase 20): involved in, IEA

Identifier: GO:1904291
Synonyms: up regulation of mitotic DNA damage checkpoint; up-regulation of mitotic DNA damage checkpoint; upregulation of mitotic DNA damage checkpoint
Parent terms: is a positive regulation of cell cycle process; is a regulation of mitotic DNA damage checkpoint; is a positive regulation of DNA damage checkpoint
Regulates: positively regulates mitotic DNA damage checkpoint signaling
